Organism: Homo sapiens
Source: Harmonizome dataset Pathway Commons Protein-Protein Interactions
Set type: interacting protein
Association: protein-protein associations from low-throughput or high-throughput protein-protein interaction data
Measurement: association by data aggregation

Genes (16):
- IRF2BPL (interferon regulatory factor 2 binding protein like)
- ELAVL1 (ELAV like RNA binding protein 1)
- PNP (purine nucleoside phosphorylase)
- VPS29 (VPS29 retromer complex component)
- MPST (mercaptopyruvate sulfurtransferase)
- UBC (ubiquitin C)
- HTRA2 (HtrA serine peptidase 2)
- DNAJB11 (DnaJ heat shock protein family (Hsp40) member B11)
- SUCLA2 (succinate-CoA ligase ADP-forming subunit beta)
- TIMM9 (translocase of inner mitochondrial membrane 9)
- FERMT2 (FERM domain containing kindlin 2)
- ERMAP (erythroblast membrane associated protein (Scianna blood group))
- STMN1 (stathmin 1)
- DYNLL1 (dynein light chain LC8-type 1)
- TMEM177 (transmembrane protein 177)
- NPTX1 (neuronal pentraxin 1)

Gene set: NADK2
NAD kinase 2, mitochondrial. This gene encodes a mitochondrial kinase that catalyzes the phosphorylation of NAD to yield NADP. Mutations in this gene result in 2,4-dienoyl-CoA reductase deficiency. Alternative splicing results in multiple transcript variants. [provided by RefSeq, Oct 2014] (NCBI Entrez Gene Database, 133686)
Link: http://www.ncbi.nlm.nih.gov/gene/133686
